Organism: Homo sapiens
Source: miEAA, miRTarBase mature

microRNAs (8):
hsa-miR-520a-3p, hsa-miR-6765-5p, hsa-miR-6876-5p, hsa-miR-653-5p, hsa-miR-196a-5p, hsa-miR-4476, hsa-miR-1304-5p, hsa-miR-1827

microRNA set: HOXD8
